Organism: Mus musculus
Source: PTMsigDB
Category: kinase substrate sites curated by PhosphoSitePlus

Substrates and sites (10):
- Atf4 (activating transcription factor 4): S251
- Fos (Fos proto-oncogene, AP-1 transcription factor subunit): S362
- Traf6 (TNF receptor-associated factor 6): S46; S48; S47
- Hmgn1 (high mobility group nucleosomal binding domain 1): S7
- Casp8 (caspase 8): T265
- Bad (BCL2-associated agonist of cell death): S112
- P84244: S10
- Rps6ka3 (ribosomal protein S6 kinase A3): S386
- P68433: S10
- Mastl (microtubule associated serine/threonine kinase-like): T297

Kinase: RSK2/Rps6ka3
